microRNA set: negative regulation of miRNA transcription (GO:1902894)
Species: Mus musculus
Database: miEAA, GO Annotations indirect mature

microRNAs (107):
mmu-miR-129-5p mmu-miR-669c-3p mmu-miR-20a-5p mmu-miR-27a-3p mmu-miR-5101 mmu-miR-29a-3p mmu-miR-146a-5p mmu-miR-344d-3p mmu-miR-29b-2-5p mmu-miR-291a-3p mmu-miR-16-5p mmu-miR-7220-5p mmu-miR-467b-5p mmu-miR-30b-5p mmu-miR-590-3p mmu-miR-206-3p mmu-miR-343 mmu-miR-181a-5p mmu-miR-7b-5p mmu-miR-425-5p mmu-miR-202-5p mmu-miR-1258-5p mmu-miR-466f-3p mmu-miR-1264-3p mmu-miR-686
mmu-miR-30c-5p mmu-miR-125a-3p mmu-miR-297a-5p mmu-miR-344e-3p mmu-miR-302d-3p mmu-miR-340-5p mmu-miR-9-5p mmu-miR-133a-3p mmu-miR-291b-3p mmu-let-7b-5p mmu-miR-145a-5p mmu-miR-205-5p mmu-miR-10b-5p mmu-miR-5626-3p mmu-miR-466d-5p mmu-miR-155-5p mmu-miR-742-3p mmu-miR-136-5p mmu-miR-672-3p mmu-miR-202-3p mmu-miR-216a-5p mmu-miR-130b-3p mmu-miR-106a-5p mmu-miR-466q mmu-miR-31-5p
mmu-miR-22-3p mmu-miR-302b-3p mmu-miR-30a-5p mmu-miR-135a-5p mmu-miR-125b-1-3p mmu-miR-363-5p mmu-miR-342-3p mmu-miR-3093-3p mmu-miR-124-5p mmu-miR-301b-3p mmu-miR-30e-5p mmu-miR-3064-3p mmu-miR-384-5p mmu-miR-653-5p mmu-miR-27a-5p mmu-miR-181b-5p mmu-miR-467h mmu-miR-106b-5p mmu-miR-3473c mmu-miR-29c-3p mmu-miR-466i-5p mmu-miR-140-5p mmu-miR-3095-3p mmu-miR-6998-3p mmu-miR-15a-5p
mmu-miR-7025-5p mmu-miR-302a-3p mmu-miR-105 mmu-miR-712-5p mmu-miR-10a-5p mmu-miR-124-3p mmu-miR-27b-3p mmu-miR-377-3p mmu-miR-467e-5p mmu-miR-294-3p mmu-miR-329-3p mmu-miR-452-3p mmu-miR-122-5p mmu-miR-467f mmu-miR-223-3p mmu-miR-466k mmu-miR-30d-5p mmu-miR-1948-3p mmu-miR-17-5p mmu-miR-362-3p mmu-miR-29b-3p mmu-miR-410-3p mmu-miR-541-5p mmu-miR-7018-5p mmu-miR-1a-3p
mmu-miR-324-3p mmu-miR-466l-5p mmu-miR-295-3p mmu-miR-200b-3p mmu-miR-150-5p mmu-miR-21a-5p mmu-miR-3069-3p
